Transcription factor: Bhlhe40 (basic helix-loop-helix family, member e40) (part 2 of 3)
Species: Mus musculus
Database: UniBind robust binding sites
Method: ChIP-seq peaks with a well-placed motif match, within 1000 bases of a transcription start site; from most of the collection's experiments

Genes with a site, most supported first, continued:
Ppp1r7 Vps4b Steap3 En1 Ccdc93 Actr3 Rassf5 Elk4 Slc60a1 Btg2 Adipor1 Rabif Arl8a Csrp1 Gm37552 Cdc73 Rgs2 ENSMUSG00000077516 Ptgs2 Ptgs2os Ivns1abp ENSMUSG00000100954 Niban1 1700025G04Rik Gm38238
Lamc1 Xpr1 Acbd6 Rabgap1l Sft2d2 Creg1 ENSMUSG00000102363 Ildr2 Pogk Hsd17b7 3110045C21Rik Igsf9 Tagln2 Gm26801 Psen2 Itpkb ENSMUSG00000055676 Ephx1 Nvl Srp9 Trp53bp2 ENSMUSG00000073482 Eprs1 ENSMUSG00000097261 Tgfb2
Gm29491 ENSMUSG00000097845 Batf3 Lpgat1 1700034H15Rik Utp25 A330023F24Rik Gm16897 ENSMUSG00000099208 Zbtb2 Gm21321 Lrp11 Plagl1 Ltv1 Phactr2 Aig1 Txlnb Rps2-ps3 Hbs1l E030030I06Rik Tbpl1 LOC139637970 Rps12 Snora33 Gm23130
ENSMUSG00000080486 Arhgap18 Rsph4a Calhm5 Gm26564 ENSMUSG00000111171 Crybg1 Gm48061 Gm5950 Hace1 Gja1 Smpdl3a Ranbp2 Psap Ddx21 Gm47257 Gm48353 Atoh7 Herc4 ENSMUSG00000045391 Jmjd1c Gm49454 Gm32255 Gnaz Chchd10
Dip2a Itgb2 Lrrc3 Pfkl Spmap2 Rnf126 Sbno2 Tcf3 Gadd45b Eef2 Mfsd12 Mir6913 Sirt6 Gm4924 Tdg Txnrd1 Aldh1l2 Appl2 Ric8b Washc3 Gnptab Utp20 Slc17a8 Tmpo Gm32468
Mir7688 Fgd6 Vezt Gm49628 Ube2n Gm33377 Gm47719 Gm47718 Ccdc59 Mettl25 Pawr E2f7 Gm48851 Bbs10 Gm28592 Krr1 ENSMUSG00000112242 ENSMUSG00000112458 Dyrk2 Cand1 Irak3 Hmga2 Gm15961 ENSMUSG00000112417 Mirlet7i
ENSMUSG00000112237 Atp23 Pip4k2c Mbd6 ENSMUSG00000092593 Coxfa4l2 Shmt2 ENSMUSG00000087163 Zbtb39 Ptges3 Cs Ikzf4 Rab5b Tbc1d10a Ewsr1 Rhbdd3 Xbp1 Ccdc117 Nudcd3 A730071L15Rik Ogdh ENSMUSG00000086839 Purb Gm11998 Egfr
Ppp3r1 Lgalsl Ugp2 Gm12043 Tmem17 ENSMUSG00000077621 Rel Bcl11a Psme4 Nsg2 Rhbdf1 Hbq1b Fbxw11 Npm1 Spdl1 Rars1 Nudcd2 Hmmr C1qtnf2 Rnf145 Clint1 Trim41 Ifi47 ENSMUSG00000082116 Rasgef1c
Zfp2 Nhp2 Skp1 Hspa4 Gm12212 Il4 Carinh Slc22a5 Csf2 ENSMUSG00000086039 Slc36a3os Galnt10 Zfp692 Sh3bp5l Zfp672 Mrpl55 2610507I01Rik 2310033P09Rik ENSMUSG00000072898 Arf1 Snap47 Jmjd4 Pemt Dhrs7b Mapk7
Epn2 Grap Akap10 Zswim7 Ttc19 Snord49b Snord49a 2410006H16Rik Tvp23b Rpl26 Vamp2 Aloxe3 Chd3 Tnfsfm13 Tnfsf12 Gabarap Med11 Gm12319 Zfp3 Pimreg Med31 4930563E22Rik Mir212 1700016P03Rik Rflnb
Dbil5 Gemin4 Traf4 Pigs Slc46a1 Poldip2 Vma12 ENSMUSG00000085941 Ksr1 Evi2b Utp6 Zfp207 Myo1d Lig3 Gm11423 Rffl Ccl3 Ggnbp2 Rnft1 Rad51c Tex14 ENSMUSG00000099291 ENSMUSG00000104856 ENSMUSG00000098925 ENSMUSG00000105115
Msi2 C030037D09Rik Spag9 Tob1 Kat7 Gm11520 Fam117a Gm11521 Igf2bp1 Gm29202 Pnpo ENSMUSG00000085586 ENSMUSG00000093004 Pip4k2b Mir8102 Fbxo47 Gm11630 Gjd3 Gm12348 Acly Odad4 Stat5a Coa3 Cntd1 Rpl27
Etv4 Tmem101 Ccdc43 Hexim1 Arhgap27os3 Cyb561 Gm9910 Snord104 Gm22711 ENSMUSG00000105884 Polg2 Cep95 Ddx5 Smurf2 ENSMUSG00000099125 Gm11707 1810010H24Rik Helz ENSMUSG00000059706 Axin2 ENSMUSG00000045065 Abca8b Abca6 Sstr2 Dnai2
Nat9 Slc38a12 Slc25a19 Wbp2 Trim47 Mfsd11 Srsf2 Tmc6 Syngr2 Gm20708 ENSMUSG00000085434 Pgs1 ENSMUSG00000088119 Cyth1 Baiap2 Gm11767 0610009L18Rik Actg1 Mcrip1 Mafg Fasn Tbcd Qtgal Rab10 Gm26520
Dtnb Dnajc27 Mfsd2b Ldah ENSMUSG00000112694 Laptm4a E2f6 Atp6v1c2 Cpsf3 ENSMUSG00000062352 Kidins220 ENSMUSG00000113774 Adi1 Cbll1 Prkar2b Ifrd1 Gm7008 Mir1938 Dock4 Zfp277 Immp2l Stxbp6 Strn3 Ap4s1 Hectd1
Dtd2 Egln3 Dnaaf2 9330151L19Rik Gm49383 Arf6 ENSMUSG00000052673 5830428M24Rik Vcpkmt Cdkl1 ENSMUSG00000020992 Atl1 Map4k5 Arid4a 3110056K07Rik Jkamp L3hypdh Six1 Slc38a6 Mthfd1 Gm47525 Hspa2 4930426I24Rik Actn1 Cox16
Map3k9 ENSMUSG00000113303 Pcnx1 Acot2 Nek9 4732487G21Rik Sptlc2 Zc3h14 4930474N09Rik Rps6ka5 Ddx24 Clmn Syne3 Atg2b ENSMUSG00000097847 Cyp46a1 Cdc42bpb Eif5 Mark3 2810029C07Rik Coa8 Bag5 Ppp1r13b Inf2 Adss1
Cdca4 Tex22 Ptprn2 Gdi2 Asb13 Pitrm1 Pfkp Zmynd11 Ryr2 Actn2 B3galnt2 Elmo1 Gm11292 H2ac8 ENSMUSG00000104771 Hfe Mrs2 Prpf4b ENSMUSG00000113170 Tfap2a Tmem14c Edn1 Gfod1 Ranbp9 Cd83
Gm33195 ENSMUSG00000097375 Ninj1 Spin1 Sfxn1 Higd2a Nop16 Cltb Macroh2a1 Hnrnpa0 Gkap1 Platr25 ENSMUSG00000096098 Cdc14b Ctsl Zfp595 Slc12a7 Trip13 Brd9 Erap1 Rhobtb3 ENSMUSG00000114634 Mef2c ENSMUSG00000089940 Ssbp2
Fam151b Tent2 Ap3b1 Gm9776 Gm32351 Tbca Iqgap2 Ptcd2 Mrps27 ENSMUSG00000114282 Marveld2 Depdc1b ENSMUSG00000090358 Pde4d Mir1904 Plk2 Gm15288 Map3k1 ENSMUSG00000085204 Ankrd55 Il6st Mtrex Dhx29 Tmem267 3110070M22Rik
Nim1k ENSMUSG00000114369 Thrb Gm21738 Gm2237 Saysd1 Kcnk5 Mrps16 ENSMUSG00000099966 Gm26660 Arhgef3 Bmpr1a Ddhd1 Mir5131 Parp2 Rpph1 ENSMUSG00000100162 Ap1g2 Rnf17 Il17d Micu2 ENSMUSG00000097303 ENSMUSG00000115627 Kpna3 Trim13
Fam124a Ints6 Wdfy2 Mir8098 Gata4 Fzd3 Kctd9 Cdca2 R3hcc1 Ppp3cc Polr3d Mir320 Rcbtb2 Med4 Gtf2f2 Rgcc Elf1 Bora Slain1 ENSMUSG00000093192 Dzip1 Zic2 2610035F20Rik Drosha 6030458C11Rik
Retreg1 Dap Sema5a Snhg18 Laptm4b Vps13b Pabpc1 Ywhaz Gm10384 Slc25a32 Dcaf13 Trps1 Dscc1 Derl1 Atad2 Rnf139 Gm49356 Tmem71 Arc Ly6e Gm37042 Cpsf1 Zftraf1 Kifc2 Txn2
Eif3d Tst Il2rb Card10 ENSMUSG00000084864 Pdxp Micall1 Csnk1e Kcnj4 Gtpbp1 Cbx7 ENSMUSG00000116125 Tnrc6b Gm49512 Xpnpep3 St13 Rbx1 Ep300 ENSMUSG00000080527 ENSMUSG00000103520 Septin3 Arfgap3 Ttll1 Samm50 Phf21b
Siral2 Fbln1 Lncppara Gramd4 Pim3 Mapk12 Mapk11 Pced1b Ccnt1 ENSMUSG00000091050 Cacnb3 Gm49442 4930578M01Rik Tuba1c Asic1 Larp4 ENSMUSG00000100084 Csrnp2 Smagp Galnt6 Spryd3 Rarg Espl1 Gm49479 Hoxc5
Mir615 Hnrnpa1 Crebbp Cdip1 Nudt16l1 Gm16861 Anks3 Dnaaf8 Rogdi Nagpa Pmm2 Tmem186 Prm1 ENSMUSG00000076258 Zc3h7a Parn Ube2v2 Prkdc Mcm4 Mapk1 Hic2 Gm49573 4930588K23Rik St6gal1 BC106179
Bcl6 Gm37419 Il1rap Ncbp2 Ncbp2as2 Rnf168 Pcyt1a Tfrc Snx4 Iqcb1 Eaf2 Rabl3 Gtf2e1 Gsk3b Spice1 Btla Plcxd2 Arl6 4930547E14Rik Gbe1 Btg3 D16Ertd472e Mir155hg Cct8 B130034C11Rik
Sod1 Hunk Urb1 Son Rcan1 Gm49722 Dop1b Chaf1b Hmgn1 Mx2 ENSMUSG00000023795 Gm49797 Arid1b Snx9 Tagap1 Cep43 Mpc1 Acat2 Sod2 Zfp677 Zfp943 Zfp942 Zfp946 Zfp213 Pkmyt1
Paqr4 ENSMUSG00000117488 Atp6v0c ENSMUSG00000085185 Ntn3 Tedc2 Eci1 Noxo1 Gfer Ndufb10 Hagh Fahd1 Mrps34 Eme2 Uqcc4 Mcrip2 Zbtb9 Gm50253 Ggnbp1 Gm49773 Nudt3 Gm49741 Ilrun Fkbp5 Brpf3
Gm49864 ENSMUSG00000087693 Srsf3 Gm16196 ENSMUSG00000117050 Mtch1 Ccdc167 ENSMUSG00000117434 Slc37a1 ENSMUSG00000118295 U2af1 Hsf2bp Rrp1b Wiz Rasal3 Zfp81 Kank3 Cd320 Rgl2 Hsd17b8 Slc39a7 Rxrb Gm20427 H2-DMa Bag6
Tubb5 Dhx16 ENSMUSG00000118642 Slc35b2 Hsp90ab1 Vegfa Mrps18a Polh Xpo5 Cul9 Trerf1 Gm20517 Bysl Med20 Tfeb Foxp4 Adgre4 Yju2 Gm16712 Sh3gl1 Chaf1a Uhrf1 Micos13 Clpp Alkbh7
Khsrp Tnfsf14 Fer Ralbp1 Gm49871 ENSMUSG00000117335 Arhgap28 Zbtb14 ENSMUSG00000097154 Smchd1 Memo1 Dpy30 Spast Rasgrp3 Strn Prkd3 Cyp1b1 Sos1 Map4k3 ENSMUSG00000054957 Eml4 Gm19696 Zfp36l2 Prkce Socs5
Mcfd2 ENSMUSG00000117486 ENSMUSG00000117361 Msh2 Gm1976 Crem Bambi Ccny Mir1901 Galnt1 Slc39a6 Elp2 Fhod3 ENSMUSG00000054745 Hspa9 ENSMUSG00000091842 Ube2d2a ENSMUSG00000118358 Cystm1 Slc35a4 Apbb3 Diaph1 Arap3 Rnf14 Gm23205
Gm50397 Dpysl3 Ythdc2 Tmed7 Eif1a Tnfaip8 Cep120 Gramd2b Prrc1 Slc12a2 Rps14 ENSMUSG00000093026 Mir378a Mir145a Fech Nars1 ENSMUSG00000114210 Malt1 Mex3c Acaa2 ENSMUSG00000088689 Gm23119 Smad7 Gm20544 Ctif
Hdhd2 Ark2c Epg5 Slc14a1 Naa12 Txnl4a Slc66a2 Chka ENSMUSG00000082848 Tmem134 Aip 2010003K11Rik Ccs Ccdc87 Gm54420 B4gat1 Gm50388 Rin1 Eif1ad Banf1 Ccdc85b Ap5b1 Scyl1 Sf1 ENSMUSG00000079467
ENSMUSG00000052188 Ppp1r14b Vegfb Bscl2 Mta2 Tut1 Eef1g Gm50343 Lrrc10b Prpf19 Patl1 Nmrk1 Carnmt1 1110059E24Rik Abhd17b Apba1 Cdc37l1 Prkg1 Sgms1os1 Atad1 Kif20b Gm47735 Tnks2 Hhex Gm38345
Exoc6 Got1 Slc25a28 BC037704 Entpd7 Ndufb8 Sfxn3 Pprc1 Slc68a1 Nt5c2 Acsl5 Tcf7l2 Ccdc186 Ablim1 Eif3a Csf2ra Nmt2 Cdnf Msantd7 Hspa14 Gm13261 Ankrd16 Fbh1 Cacnb2 ENSMUSG00000075525
ENSMUSG00000086340 Mir7655 Otud1 Arhgap21 Gm13375 Apbb1ip Psd4 Nelfb Tprn Dpp7 Sapcd2 Paxx Camsap1 Nacc2 Tmem250 Sec16a 0610009E02Rik Notch1 Vav2 Ak8 Spaca9 Ddx31 Gtf3c4 Zer1 Endog
Nup188 Dolk Ntmt1 Fnbp1 Exosc2 Pomt1 ENSMUSG00000086216 Uck1 St6galnac4 Lrsam1 Rpl12 Zbtb43 Mvb12b ENSMUSG00000086904 Rabepk Phf19 Zbtb6 ENSMUSG00000108210 ENSMUSG00000083722 Golga1 Orc4 Mbd5 Rif1 Marchf7 Psmd14
Cers6 Dlx2 Atf2 Hoxd11 Hnrnpa3 Gm24574 Nckap1 Zc3h15 Itgav Timm10 Psmc3 Gm13778 Madd Arhgap1 Zfp408 Hipk3 Nop10 Bub1b Gchfr Mapda Frmd5 Gatm Coxfa4l3 Slc30a4 Dut
Galk2 Blvra Bub1 Zc3h6 Gm10762 Ptpra Ubox5 Fastkd5 Slc4a11 Dnaaf9 Rnf24 Mkks Slx4ip Gm56450 Btbd3 Dstn Gm5535 Insm1 Kiz Xrn2 Nanp Rspo4 Scrt2 Tcf15 Tspyl3
Mapre1 Raly Itch Ncoa6 Gss ENSMUSG00000085010 ENSMUSG00000085317 Mmp24os1 Uqcc1 Cep250 Dlgap4 4930405A21Rik Tgif2 Manbal Snhg17 Ralgapb Plcg1 Mybl2 Dnttip1 Wfdc3 Acot8 Zswim3 Pltp Zfp335 Zfp335os
Gm11461 Slc9a8 Snai1 Rab22a Ppp4r1l-ps Gnas Adrm1 Slco4a1 Mrgbp Ythdf1 Srms Uckl1 Ca13 Nceh1 Trpc3 Spry1 Gm42922 D3Ertd751e Sclt1 4930577N17Rik ENSMUSG00000104166 Tiparp Schip1 Gm37193 Trim2
Lrba Etv3l Mrpl24 Glmp Khdc4 Gm43714 Msto1 Hcn3 Crtc2 S100a13 S100a1 S100a3 Psmb4 Pip5k1a Sema6c Rprd2 Ca14 Anp32e ENSMUSG00000097299 ENSMUSG00000097539 Pde4dip Sec22b Gm15999 Wars2 Gm43121
Man1a2 Slc22a15 Rsbn1 Kcna3 Atxn7l2 Cfap276 Elapor1 Tmem167b Gpsm2 Prpf38b Lrrc39 Abcd3 Arhgap29 Gclm Sec24d Larp7 Zgrf1 Fam241a Egf Gar1 Aimp1 Tbck Slc9b2 Nfkb1 Gm42822
Lamtor3 Gm43689 Tspan5 Stpg2 Gbp3 Lmo4 Sh3glb1 Syde2 ENSMUSG00000106515 ENSMUSG00000106024 5730460C07Rik 1810013D15Rik Cth Gm43362 Ndufaf6 Gem Tmem64 Ripk2 Parail ENSMUSG00000081592 Ankrd6 Rragd Pnrc1 Mob3b Rusc2
Sit1 Tpm2 Tln1 Creb3 Gne Ncbp1 Tstd2 Trmo ENSMUSG00000082242 Anp32b Nr4a3 Tmem38b n-R5s185 Tmem245 Ptbp3 ENSMUSG00000046145 Wdr31 Hdhd3 Whrn Psip1 Plin2 Gm13286 ENSMUSG00000086074 ENSMUSG00000054351 Gm12708
ENSMUSG00000085710 Nfia Jak1 Ak4 Dynlt5 Gm17662 Usp24 Dhcr24 Cimap2 Pars2 Echdc2 Zfyve9 Txndc12 Btf3l4 Nrdc Ttc39a Ttc39aos1 Tal1 Mknk1 Ipp Prdx1 Tesk2 Zswim5 Hectd3 Eif2b3
Rps8 Gm26330 Snord55 ENSMUSG00000095676 Slc6a9 Ipo13 Kdm4a Ebna1bp2 Cfap57 Zfp691 Ybx1 Ctps1 Nfyc Rlf Cap1 Mfsd2a ENSMUSG00000086443 Mycl Yrdc 1110065P20Rik Map7d1 Zmym4 Dlgap3 Phc2 Tssk3
Fam229a Fabp3 ENSMUSG00000073752 Nkain1 Phactr4 Eya3 Stx12 Gm13033 Sytl1 Tent5b Arid1a Paqr7 Ldlrap1 Epha8 Rap1gap Alpl Ddost Gm13074 Fblim1 Prdm2 Tnfrsf8 Mfn2 Agtrap Cenps Pgd
Tmem201 Slc25a33 H6pd Gm13067 Eno1 Camta1 Dnajc11 Klhl21 Gm9768 Nol9 Tas1r1 Espn Lrrc47 Pank4 Prkcz Atad3a Atad3aos Vwa1 Mrpl20 Ccnl2 Aurkaip1 Agrn Sri Gm15730 Rundc3b
Hgf Gnai1 ENSMUSG00000088359 Gm43566 Klhl7 Cdk5 Abcf2 ENSMUSG00000089475 1700096K18Rik Rbm33 Selenoi Gm43852 Ywhah Maea Nkx1-1 Fam53a Nicol1 Mir7036b Grpel1 2210406O10Rik Tbc1d14 Zbtb49 Lyar Rab28 Fbxl5
Gm43182 Fam184b 9630001P10Rik Smim20 Rbpj C030018K13Rik Klhl5 Ugdh Pds5a Gm42646 Rhoh Gm43323 Shisa3 Ociad2 Fip1l1 Cep135 Uba6 Mthfd2l Gm19619 Nup54 2010109A12Rik Ccni ENSMUSG00000045238 Hsd17b11 Gbp10
ENSMUSG00000099061 Gm29464 Cdc7 Btbd8 Gm26692 ENSMUSG00000105421 Gfi1 ENSMUSG00000090030 Rpl5 Dgkq Fgfrl1 ENSMUSG00000072762 Pus1 Cryba4 Srrd Hps4 Cmklr1 Ficd Ung Mlec ENSMUSG00000094377 ENSMUSG00000096243 Pxn Ksr2 Fbxo21
ENSMUSG00000088085 Plbd2 Rasal1 Gm15749 Hectd4 Aldh2 Gm42879 Acad10 Brap Pheta1 ENSMUSG00000104719 Anapc7 Anapc5 Kdm2b Cfap251 Diablo Ccdc62 Ogfod2 ENSMUSG00000085433 Pitpnm2 Ncor2 Vkorc1l1 Lat2 Gm43372 Rasa4
Prkrip1 Slc12a9 Gm43012 Zfp157 Pdgfa Sun1 Zfand2a Eif3b Iqce Sdk1 Foxk1 Spdye4b Rbak Zfp12 Zkscan14 Zfp655 Flt3 Gm42791 5930430L01Rik Uspl1 Mm2pr ENSMUSG00000107271 Gm20488 ENSMUSG00000106674 Brca2
Gm20619 Mios Tmem168 Tes Gm15473 St7 Ing3 Fam3c Pot1a ENSMUSG00000043340 Gm42547 ENSMUSG00000087846 Klhdc10 Tmem209 Ssmem1 Akr1b10 Bpgm Tmem140 Mtpn Trim24 8030453O22Rik Zyx Gm44284 Gm25283 Pdia4
Repin1 Gm44965 Gm7932 Pals2 Snx10 Hoxa1 Hotairm1 ENSMUSG00000098537 Scrn1 Nt5c3 Gprin3 Ndnf Gng12 ENSMUSG00000053442 Gm42889 Gm23346 Kdm3a Reep1 Mrpl35 St3gal5 Pole4 Mogs Mthfd2 Gm43890 Cct7
Pradc1 Pcyox1 Gm28720 Gm43936 Gm44292 Anxa4 Rab43 Mgll ENSMUSG00000097730 4930512J16Rik Chst13 Nup210 Chchd4 Gm33201 Arl8b Setd5 Ogg1 Gm15492 Vhl Tamm41 Gm44206 Efcab12 Zfand4 Gm44103 Rasgef1a
Zfp248 Ankrd26 Bid Pex26 M6pr Gm16556 Necap1 Clec4a1 Lpcat3 Ptpn6 Zfp384 Parp11 Lrp6 Gpr19 2810454H06Rik Aebp2 Recql Golt1b Irag2 Gm44086 Tm7sf3 Med21 Etfbkmt Prkcg Gm18973
Zfp444 Zfp28 Zfp446 Ccdc9 Prkd2 Dact3 9330104G04Rik Ccdc61 Meiosin Ercc2 Mark4 Exoc3l2 Smg9 Zfp428 Dmac2 Bckdha Exosc5 Ltbp4 Akt2 Timm50 Fbxo27 Map4k1 Eif3k Spint2 Zfp82
E130208F15Rik Kmt2b Mir3569 Uba2 ENSMUSG00000086184 Pepd Ccne1 2610021A01Rik Zfp788 Irf3 Bcl2l12 Rpl13a Grwd1 ENSMUSG00000110020 E2f8 Gm2788 Ube3a Klf13 Tars3 4833412C05Rik Arrdc4 Det1 ENSMUSG00000108791 Fanci Ticrr
Idh2 Rccd1 Blm Wdr73 Cpeb1 Ramac Abhd17c ENSMUSG00000097016 Ctsc Nars2 C230038L03Rik Gab2 Ndufc2 Tsku Rps3 Snord15a Arrb1 Lipt2 Gm44545 Fchsd2 Xntrpc Xndc1 Trim30c Taf10 Tpp1
Ppfibp2 Zbed5-ps Calcb Knop1 Iqck Thumpd1 Rexo5 Eri2 Dcun1d3 Ubfd1 Ears2 Ndufab1 Gm45847 Gm45846 Lat Doc2a Kctd13 Zfp747l1 Zfp688 Phkg2 Fus Pycard Gm45205 Gm32816 Bag3
Sec23ip Gm44672 Plekha1 ENSMUSG00000086108 Hmx2 Nkx1-2 Uros Bccip Mgmt Msx3 Echs1 Scgb1c1 C330022C24Rik Pgghg Rnh1 Pnpla2 Chid1 Ap2a2 Tssc4 Nap1l4 Insr Tfdp1 Cdc16 Mcph1 Xkr5
Atp7b Alg11 Nek3 Smim19 Slc20a2 Vdac3 Gpat4 ENSMUSG00000103925 Ido1 Adam9 Tm2d2 Plekha2 ENSMUSG00000110148 Letm2 ENSMUSG00000043794 Fnta Rab11fip1 Unc5d ENSMUSG00000054247 Mfhas1 Gm38414 Fgf20 Micu3 Mir7666 Vps37a
Cnot7 B430010I23Rik Snx25 Gm15634 Cfap97 Spcs3 Msmo1 Zfp869 Pbx4 Cilp2 Gatad2a Kxd1 Mpv17l2 Ifi30 ENSMUSG00000110575 Pik3r2 ENSMUSG00000100691 Pgls Colgalt1 Cherp Med26 Slc10a7 Rbmxl1 Zfp827 Smarca5
Gm27048 Adgrl1 Brme1 Cc2d1a 4921524J17Rik 1700051O22Rik Dnaja2 Neto2 Mir8109 Ciapin1 Coq9 Ccdc102a Csnk2a2 Setd6 Cmtm3 Nae1 Ca7 Matcap1 ENSMUSG00000110611 Tmem208 Fbxl9 Slc9a5 Zdhhc1 Dus2 Ddx28
Slc7a6 Smpd3 Cdh1 Zfhx3 Ap1g1 Rfwd3 Bcar1 Gm22827 Cdyl2 Atmin Hsbp1 Usp10 ENSMUSG00000092329 Irf8 Rnf166 Ctu2 Tcf25 Tubb3 Afg3l1 Arv1 Ttc13 Fam89a Gm45746 Gm11168 Gm10720
Mir101c Yap1 Gm45494 ENSMUSG00000111097 Bkgd Taf1d Smco4 Zfp317 Pin1 Shfl Ppan S1pr2 Icam5 Mir1900 Gm47079 Raver1 ENSMUSG00000086016 ENSMUSG00000111497 Keap1 Dnm2 Zfp653 Gm16845 Gm49318 Herpud2 Gm29642
Zbtb44 ENSMUSG00000111673 Dcps Rpusd4 Sir2l1 Cdon Ddx25 Stt3a Gm26787 Gramd1b ENSMUSG00000086360 Sorl1 Nectin1 Usp2 Gm47230 Gm5617 Rbm7 Pts Gm47077 Sdhd Timm8b Pih1d2 Nkapd1 Dlat Ppp2r1b
Pou2af1 Slc35f2 Dmxl2 Scamp5 Sema7a Anp32a Fem1b Dis3l Gm17749 Rbpms2 Zfp609 Ciao2a Gm23428 Gm15563 Aph1c Gm17098 Rab8b Ice2 Sltm Polr2m ENSMUSG00000097211 Gm27255 Rsl24d1 Atosa Gnb5
Tmod3 Elovl5 ENSMUSG00000065037 C920006O11Rik ENSMUSG00000102882 Cyb5r4 Snhg5 Armc8 Nck1 Ppp2r3a Ryk Acp3 Twf2 Abhd14b Abhd14a Slc38a3 Rnf123 Gpx1 P4htm Ccdc51 Tma7 Cdc25a Nbeal2 Mlh1 Epm2aip1
Fbxl2 4930520O04Rik Glb1 Tmppe Ccr4 Gpd1l Azi2 Cmc1 Gm17399 Gorasp1 Ttc21a Csrnp1 ENSMUSG00000111639 5830454E08Rik Nktr Ccdc13 9530059O14Rik Tmem158 Sacm1l Ccr5 Usp27x Gm14379 Plp2 Kdm6a Elk1
Dock11 Rap2c Phf6 Mospd1 F8a Naa10 Gm14846 F8 Fundc2 Pola1 Pcyt1b Snx12 Ogt Chic1 Ftx ENSMUSG00000099126 Trmt2b Timm8a1 Tceal9 Tsr2 Spin2c Sms Mbtps2 Rbbp7 Ap1s2
Gemin8 Gpm6b Prps2 Msl3 Hccs Gm15246 Adhfe1 Arfgef1 Ube2w Gm38342 Il17a ENSMUSG00000102766 Ogfrl1 Bag2 Dst Mir6896 Gm37958 Imp4 Vma22 Ptpn18 ENSMUSG00000100280 Mir6897 Uggt1 Kansl3 Actr1b
Inpp4a Txndc9 Npas2 1700066B17Rik Map4k4 Il18r1 Slc9a2 Uxs1 Poglut2 Bivm Gm28906 Gm17767 Gls Nab1 Akap19 Hecw2 4930444A19Rik Mob4 Rftn2 ENSMUSG00000097649 Boll 1700066M21Rik 4930558J18Rik ENSMUSG00000089822 Clk1
Gm20257 Stradb Trak2 Als2 Sumo1 Bmpr2 Cd28 Pard3b Eef1b2 Ndufs1 ENSMUSG00000098850 Klf7 Plekhm3 Lancl1 Bard1 ENSMUSG00000093956 ENSMUSG00000093843 Igfbp2 Tns1 Rufy4 Arpc2 ENSMUSG00000093155 Abcb6 ENSMUSG00000099204 Dnajb2
Asic4 Obsl1 Inha Farsb Mrpl44 Gm47791 Agfg1 ENSMUSG00000093782 Gm47955 Gm29519 Trip12 Fbxo36 Mir8096 Cab39 Ptma Nppc Neu2 Ugt1a6a Glrp1 1700067G17Rik Sh3bp4 Gbx2 Cops8 Gm28199 Lrrfip1
Gpc1 Dusp28 Kif1a Stk25 Gm28536 Ing5 Gm15427 Macir Gm53038 Gm29013 Relch Pign Zcchc2 Gm7160 Bcl2 Kdsr Serpinb10 Epb41l5 Ptpn4 Tmem37 Marco Ccnt2 2900009J06Rik Dars1 Gm25384
Gm29597 ENSMUSG00000086706 Pigr Il24 Mapkapk2 Dyrk3 Srgap2 Fam72a ENSMUSG00000088779 Gm37120 Snrpe Gm37368 Ppfia4 Cyb5r1 Klhl12 Gm37935 Kdm5b Syt2 Gm26783 Ppp1r12b Ptprv Gm26642 Rnpep Ipo9 Nav1
ENSMUSG00000054412 Phlda3 Ascl5 Kif21b Gm15850 ENSMUSG00000103594 Gm4258 Gm28556 Crb1 Zbtb41 Uchl5 Ro60 Gm29170 Rgs1 Hmcn1 Edem3 2810414N06Rik Gm46246 Gm28286 Ier5 Tor1aip2 Tdrd5 ENSMUSG00000103705 Axdnd1 ENSMUSG00000046057
Gm28694 ENSMUSG00000049881 Rasal2 Cop1 Gm37115 Gm38060 Rc3h1 Tex50 Vamp4 Kifap3 Scyl3 Slc19a2 Atp1b1 Gm32391 1700029M03Rik Rcsd1 Gm16565 Gm37982 Uck2 ENSMUSG00000102909 Gm37502 Uhmk1 4930500M09Rik Gm10522 Tomm40l
Fcer1g Pfdn2 Nit1 Usf1 Alyref2 ENSMUSG00000091993 ENSMUSG00000094668 Dcaf8 Pigm Gm37145 Slamf9 Slamf8 Fh1 Opn3 Chml ENSMUSG00000103367 Akt3 Zbtb18 4930527J03Rik Cdc42bpa Acbd3 ENSMUSG00000054135 Gm5533 Capn2 Susd4
Disp1 1700112H15Rik Rpl21-ps1 Gm37800 Mtarc2 Iars2 Gm37785 Gm38155 Rps6kc1 Angel2 Flvcr1 Gm37168 Nenf Pacc1 Ppp2r5a Ints7 Dtl Gm10516 Gm37055 ENSMUSG00000094131 Hhat A730013G03Rik Irf6 Plekhg1 Fbxo5
Pcmt1 Katna1 Zc3h12d Tab2 ENSMUSG00000111165 Sash1 Shprh Epm2a Utrn Stx11 Fuca2 Hivep2 Gm24343 Gm48844 ENSMUSG00000019865 Vta1 Gm20655 Heca Ect2l Gm33104 Map7 Bclaf1 ENSMUSG00000069713 Mtfr2 ENSMUSG00000111227
ENSMUSG00000037535 Gm48386 Gm5420 ENSMUSG00000097705 Mir7663 Akap7 L3mbtl3 ENSMUSG00000112797 ENSMUSG00000111950 Ncoa7 Rwdd1 Gm48045 Marcks ENSMUSG00000097742 ENSMUSG00000065870 Snord3a Amd1 Gm18305 ENSMUSG00000090708 Ccdc162 Cep57l1 Sesn1 Afg1l ENSMUSG00000111293 1700027J07Rik
ENSMUSG00000075162 Atg5 Gm48065 Lin28b ENSMUSG00000112843 Gopc Gm47580 Ccdc138 Anapc16 Ascc1 Vsir Adamts14 Neurog3 Stox1 Ccar1 Gm26479 Dna2 Pbld1 1110002J07Rik Gm26576 Egr2 Arid5b Tmem26 Cdk1 Ank3
ENSMUSG00000052426 Tfam Ube2d1 Cisd1 Zwint Lrrc75b Ggt1 Ggt5 ENSMUSG00000055872 Mif Smarcb1 Mmp11 Pcnt Slc19a1 Pofut2 Gm10941 Adarb1 Krtap10-34 Krtap10-4 Pwp2 ENSMUSG00000112433 Agpat3 Gm47992 Mier2 Fgf22
Ptbp1 E130317F20Rik Tmem259 Gpx4 Uqcr11 Atp8b3 Csnk1g2 Mob3a Izumo4 Lingo3 Sppl2b Lsm7 Timm13 Lmnb2 Nmrk2 Matk Tektip1 Fzr1 Smim24 Celf5 Tle5 ENSMUSG00000112110 Gm38560 Chst11 Abtb3
Rtcb Syn3 Gm48195 Dram1 Gm48144 Ikbip Apaf1 Slc25a3 Cdk17 Snrpf 4933408J17Rik Usp44 Nr2c1 Cep83 Cep83os Gm48882 ENSMUSG00000112289 ENSMUSG00000112354 Btg1 Poc1b ENSMUSG00000055108 Ppp1r12a Csrp2 Zdhhc17 Rpl6l
ENSMUSG00000088553 Atxn7l3b ENSMUSG00000097185 Zfc3h1 Rab3ip ENSMUSG00000112627 Cct2 Mdm2 Slc35e3 Nup107 Saxo6 Gm4065 Tmbim4 Llph Msrb3 ENSMUSG00000086522 Lemd3 Wif1 Gm35696 Rxylt1 Gm9111 Gm30539 Dtx3 F420014N23Rik Ddit3
ENSMUSG00000092384 LOC139637967 Mars1 Atp5f1b Snord59a Gls2 Gm52965 Timeless Zc3h10 Rpl41 Rps26 Gm26876 Gdf11 Cd63 Sfi1 Limk2 Rnf185 8430429K09Rik Mtfp1 Sec14l2 Nf2 Nefh Mrps24 Pold2 Ddx56
Tmed4 Zmiz2 H2az2 Ccm2 Gm24000 Tbrg4 Spred2 Slc1a4 Peli1 Vps54 ENSMUSG00000092626 ENSMUSG00000085665 Usp34 Ahsa2 1700030C12Rik Gm47279 ENSMUSG00000086439 4933427E13Rik Pnpt1 Prorsd1 ENSMUSG00000085165 Sptbn1 Gm12107 Pank3 ENSMUSG00000082295
Gm12148 Ccnjl Gm12160 Lsm11 Thg1l Nipal4 Havcr2 Or2v1 Mgat1 Gm12194 Tbc1d9b Mgat4b Gm26542 Gm12200 Clk4 Msantd5l Phykpl Trappc2b Ppp2ca ENSMUSG00000093006 9530068E07Rik Zcchc10 Gm11188 Irf1 Slc22a21
P4ha2 Lyrm7 Hint1 Mfap3 Fam114a2 Cnot8 Cfap144 Trim17 H2ac25 H2bc26 ENSMUSG00000106175 Guk1 Or2b11 Cops3 ENSMUSG00000085551 Srebf1 Drg2 Llgl1 Tmem11 Usp22 Rps13-ps5 Slc47a1 Ulk2 Specc1 ENSMUSG00000085532
Tmem220 Adprm Sco1 Glp2r Pik3r5 Rangrf Ctc1 Aurkb Cntrob Trappc1 Acap1 Gps2 Eif5a Slc2a4 Ctdnep1 Elp5 ENSMUSG00000105100 Asgr2 Gm21988 Rnasek Pelp1 Arrb2 Mink1 Pfn1 Rpain
Nup88 Spns3 Ankfy1 Camkk1 4732414G09Rik Mnt Tsr1 Rps12-ps19 Mir132 Dph1 Crk Tlcd3a Nxn Abr Nsrp1 Mir423 Gm10392 Rpl23a ENSMUSG00000065676 Ift20 Tnfaip1 Rab11fip4 Rhot1 C030013C21Rik Cct6b
Zfp830 Nle1 Slfn5os Slfn1 Slfn3 Rasl10b Taf15 Ddx52 Acaca Mrm1 Ca4 Ppm1d Bcas3 Mir5110 Brip1 Brip1os Med13 ENSMUSG00000088091 Mtmr4 Vezf1 Dgke Mmd Cox11 Stxbp4 B230206L02Rik
Ankrd40 Xylt2 Gm11542 Itga3 Gm11534 Ube2z Atp5mc1 Hoxb13 Skap1 ENSMUSG00000075586 Sp6 Scrn2 Mrpl10 Lrrc46 Tbx21 Gm11572 Socs7 Srcin1 Mllt6 Cisd3 Pcgf2 B230217C12Rik Rpl19 Cdk12 Ppp1r1b
Ikzf3 Csf3 Top2a Igfbp4 Smarce1 A830036E02Rik Klhl11 Cnp Cavin1 Tubg2 Cntnap1 Ccr10 Ramp2 Ifi35 Tmem106a Mpp3 Mpp2 ENSMUSG00000084200 G6pc3 Asb16 Ubtf Gjc1 Eftud2 Dnaaf19 Kif18b
Nmt1 Plcd3 Acbd4 Plekhm1 Mapt Gm22000 ENSMUSG00000082706 Tlk2 ENSMUSG00000099681 Mrc2 Icam2 Pecam1 Milr1 ENSMUSG00000088400 Kpna2 Pitpnc1 Amz2 Prkar1a Abca5 Slc39a11 Rpl38 Kif19a Cd300a Cd300c2 Cd300ld3
Fads6 Jpt1 Sumo2 Gm25364 Mif4gd Tsen54 H3f3b Mrpl38 Fbf1 Srp68 Rnf157 Ube2o Gm11729 Socs3 Cbx2 Eif4a3 Tepsin Ndufaf8 ENSMUSG00000043993 ENSMUSG00000085501 Mrpl12 Slc25a10 ENSMUSG00000086929 Slc16a3 Csnk1d
Gm11774 Foxk2 Adcy3 Ncoa1 Rhob Pum2 Sdc1 ENSMUSG00000096940 Gm48213 Odc1 Iah1 Grhl1 Rrm2 Id2 Gm29968 Rnf144a Mir6538 Cmpk2 Rps7 Sh3yl1 Acp1 Bcap29 Ccdc71l ENSMUSG00000112171 Efcab10
Atxn7l1os2 Pnpla8 Gm47096 Nrcam G2e3 Heatr5a Arhgap5 Akap6 Sptssa Ppp2r3c Prorp Psma6 Ralgapa1 ENSMUSG00000046747 ENSMUSG00000092949 ENSMUSG00000088389 Fancm Gm47870 Mdga2 Gm23826 Rps29 ENSMUSG00000099021 ENSMUSG00000105788 ENSMUSG00000106279 Mgat2
Rpl36al Dact1 Gpr135 Six4 Prkch Gm11042 Syne2 Akap5 ENSMUSG00000073000 Plekhg3 Mir5135 Fut8 ENSMUSG00000112150 Pals1 Atp6v1d Eif2s1 Tmem229b Vti1b Gm5654 ENSMUSG00000112545 ENSMUSG00000097729 Dcaf5 Sipa1l1 Numb Acot1
Acot3 Gm40474 Acot5 Acot6 Pnma1 ENSMUSG00000113776 Mideas Rnf113a2 Fcf1 Arel1 Ylpm1 Dlst Tmed10 Gm47819 Jdp2 Batf Tgfb3 Gm48008 Vash1 Angel1 Cipc Eml5 Gm47139 Gm10433 Gm48296
Ppp4r3a D130020L05Rik Fbln5 Lgmn Itpk1 Ubr7 Gm20604 Gon7 Gm28051 Gm45777 Ppp4r4 Gsc ENSMUSG00000114826 Vrk1 Gm2800 Bcl11b Ccnk Setd3 Ccdc85c Hhipl1 Tecpr2 Cinp Rcor1 Traf3 Trmt61a
Klc1 Tdrd9 Mir203 Tmem179 Clba1 ENSMUSG00000097476 Btbd6 Pacs2 Mta1 Zfp386 Dync2i1 Gm11027 Mir153 Sp4 2810429I04Rik Tasor2 Calml3 ENSMUSG00000053499 Idi1 Gm48574 Larp4b ENSMUSG00000088609 Chrm3 ENSMUSG00000088112 ENSMUSG00000088470
Lyst Arid4b Mplkip Sugct Yae1d1 Gm48778 Trim27 Zkscan8 H2ac13 H2bc13 ENSMUSG00000105014 H2ac14-ps ENSMUSG00000105238 H2bc14 H4c11 H4c12 H2ac15 H2bc15 ENSMUSG00000105580 H3c11 Zfp184 Gm11280 Prss16 H4c9 H2bc11
H2ac11 ENSMUSG00000105433 H4c8 Gm11335 H3c8 ENSMUSG00000105109 H3c7 H2bc9 H4c6 H3c6 H2bc8 H4c4 H2bc4 H2ac6 ENSMUSG00000088030 ENSMUSG00000104997 H4c3 H3c3 ENSMUSG00000106595 H2bc3 H2ac5-ps H2ac4 ENSMUSG00000106203 H4c2 ENSMUSG00000075029
Cmah ENSMUSG00000084788 Gm22013 Gmnn Acot13 Tdp2 Aldh5a1 ENSMUSG00000086448 Nrsn1 Sox4 Exoc2 ENSMUSG00000056257 Tubb2a Gm47076 Tubb2b Slc22a23 Gm22126 Nrn1 Gm47730 ENSMUSG00000114828 Riok1 Cage1 ENSMUSG00000114525 Bmp6 Eef1e1
Slc35b3 ENSMUSG00000096932 Gm47067 Nedd9 ENSMUSG00000114585 Adtrp Hivep1 Tbc1d7 Sirt5 Mcur1 Gm5083 Gm47781 Gmpr Cap2 ENSMUSG00000114752 Nup153 Nhlrc1 Dek ENSMUSG00000114681 Ptpdc1 Susd3 Fgd3 ENSMUSG00000091383 ENSMUSG00000106200 ENSMUSG00000113399
Syk Auh Sptlc1 4833439L19Rik Faf2 Fgfr4 Rgs14 Grk6 Prr7 Dbn1 Dok3 Ddx41 ENSMUSG00000114633 Neurog1 Klhl3 Gm48441 Gm34672 Golm1 4930528D03Rik Fancc Ptch1 Gm47387 Ercc6l2 1810034E14Rik Prxl2c
ENSMUSG00000110393 Ptdss1 Mterf3 Gm17039 Gm28044 Zfp953 Zfp874a Gm38307 Zfp874b Srd5a1 Nsun2 Irx2 ENSMUSG00000093587 ENSMUSG00000112964 Gm47467 Gm47469 Gm46430 Gm8288 Gm31219 Arb2a Nr2f1 Arrdc3 ENSMUSG00000089827 Lysmd3 Gm55122
Zcchc9 Msh3 Dhfr Arsb Gm47210 Scamp1 Zbed3 Crhbp F2r ENSMUSG00000113631 Sv2c ENSMUSG00000100475 Polk Cert1 Hmgcr Gcnt4 Hexb Gm37425 Fcho2 ENSMUSG00000114414 Gm807 Map1b Gm26559 Bdp1 Serf1
ENSMUSG00000097022 Slc30a5 Mast4 Trappc13 Trim23 Shld3 ENSMUSG00000042590 Dimt1 Gm31452 Zswim6 Elovl7 ENSMUSG00000114519 ENSMUSG00000114307 Gm38397 Setd9-ps Gm15287 Cdc20b ENSMUSG00000114962 Fst Gm47040 Parp8 Emb Gm17509 Mrps30 ENSMUSG00000097411
